Organism: Homo sapiens
Source: miEAA, GO Annotations indirect mature

microRNAs (189):
hsa-miR-1180-5p, hsa-miR-1228-3p, hsa-miR-1252-3p, hsa-miR-125a-5p, hsa-miR-125b-5p, hsa-miR-126-3p, hsa-miR-126-5p, hsa-miR-128-3p, hsa-miR-1288-5p, hsa-miR-129-5p, hsa-miR-1343-3p, hsa-miR-137-3p, hsa-miR-140-3p, hsa-miR-140-5p, hsa-miR-141-3p, hsa-miR-142-5p, hsa-miR-145-5p, hsa-miR-1468-5p, hsa-miR-148a-3p, hsa-miR-153-5p, hsa-miR-15a-5p, hsa-miR-16-5p, hsa-miR-181c-3p, hsa-miR-192-5p, hsa-miR-193a-3p,
hsa-miR-195-5p, hsa-miR-1972, hsa-miR-1976, hsa-miR-199a-5p, hsa-miR-199b-5p, hsa-miR-200a-3p, hsa-miR-203a-3p, hsa-miR-21-5p, hsa-miR-2116-5p, hsa-miR-215-5p, hsa-miR-218-5p, hsa-miR-22-5p, hsa-miR-223-3p, hsa-miR-23a-3p, hsa-miR-23a-5p, hsa-miR-23b-5p, hsa-miR-26a-5p, hsa-miR-26b-5p, hsa-miR-27b-3p, hsa-miR-29a-3p, hsa-miR-29b-3p, hsa-miR-3074-5p, hsa-miR-30a-5p, hsa-miR-30b-5p, hsa-miR-30c-2-3p,
hsa-miR-30c-5p, hsa-miR-30d-5p, hsa-miR-30e-5p, hsa-miR-31-5p, hsa-miR-3155a, hsa-miR-3155b, hsa-miR-3156-3p, hsa-miR-3163, hsa-miR-3180-5p, hsa-miR-3182, hsa-miR-3194-5p, hsa-miR-3199, hsa-miR-329-3p, hsa-miR-330-5p, hsa-miR-331-3p, hsa-miR-335-5p, hsa-miR-33a-3p, hsa-miR-33a-5p, hsa-miR-346, hsa-miR-362-3p, hsa-miR-3646, hsa-miR-3655, hsa-miR-365a-5p, hsa-miR-365b-5p, hsa-miR-3661,
hsa-miR-3662, hsa-miR-3679-3p, hsa-miR-3690, hsa-miR-3692-3p, hsa-miR-373-3p, hsa-miR-375-3p, hsa-miR-378a-3p, hsa-miR-378b, hsa-miR-378c, hsa-miR-378d, hsa-miR-378e, hsa-miR-378f, hsa-miR-378h, hsa-miR-378i, hsa-miR-378j, hsa-miR-3922-5p, hsa-miR-3928-3p, hsa-miR-3941, hsa-miR-422a, hsa-miR-4258, hsa-miR-4273, hsa-miR-4279, hsa-miR-4286, hsa-miR-4301, hsa-miR-4308,
hsa-miR-432-5p, hsa-miR-4330, hsa-miR-4434, hsa-miR-4445-5p, hsa-miR-4446-3p, hsa-miR-4446-5p, hsa-miR-4454, hsa-miR-4495, hsa-miR-4516, hsa-miR-451b, hsa-miR-4520-5p, hsa-miR-4531, hsa-miR-4643, hsa-miR-4645-5p, hsa-miR-4650-5p, hsa-miR-4666a-5p, hsa-miR-4673, hsa-miR-4677-5p, hsa-miR-4687-5p, hsa-miR-4690-3p, hsa-miR-4708-3p, hsa-miR-4711-3p, hsa-miR-4722-3p, hsa-miR-4740-3p, hsa-miR-4757-5p,
hsa-miR-4766-5p, hsa-miR-4768-5p, hsa-miR-4799-5p, hsa-miR-484, hsa-miR-486-3p, hsa-miR-498-5p, hsa-miR-5009-5p, hsa-miR-510-3p, hsa-miR-510-5p, hsa-miR-5100, hsa-miR-5190, hsa-miR-5193, hsa-miR-532-3p, hsa-miR-532-5p, hsa-miR-543, hsa-miR-568, hsa-miR-5685, hsa-miR-5701, hsa-miR-5703, hsa-miR-603, hsa-miR-6081, hsa-miR-615-3p, hsa-miR-619-3p, hsa-miR-624-5p, hsa-miR-631,
hsa-miR-633, hsa-miR-642a-3p, hsa-miR-642b-3p, hsa-miR-660-3p, hsa-miR-6727-3p, hsa-miR-6733-3p, hsa-miR-6739-3p, hsa-miR-6742-3p, hsa-miR-6744-3p, hsa-miR-6747-3p, hsa-miR-6749-3p, hsa-miR-6762-3p, hsa-miR-6778-3p, hsa-miR-6779-3p, hsa-miR-6783-3p, hsa-miR-6802-5p, hsa-miR-6815-5p, hsa-miR-6826-3p, hsa-miR-6829-5p, hsa-miR-6832-3p, hsa-miR-6833-3p, hsa-miR-6839-5p, hsa-miR-6845-3p, hsa-miR-6852-5p, hsa-miR-6865-5p,
hsa-miR-6873-3p, hsa-miR-6875-3p, hsa-miR-6880-5p, hsa-miR-7106-3p, hsa-miR-7114-3p, hsa-miR-7152-5p, hsa-miR-7156-5p, hsa-miR-766-5p, hsa-miR-8052, hsa-miR-8058, hsa-miR-8485, hsa-miR-890, hsa-miR-939-3p, hsa-miR-99b-3p

microRNA set: positive regulation of cell adhesion mediated by integrin (GO:0033630)
